Spg7
Mus musculus, miEAA, miRTarBase mature

microRNAs (6):
mmu-miR-329-3p, mmu-miR-362-3p, mmu-miR-466f-3p, mmu-miR-466q, mmu-miR-467f, mmu-miR-669c-3p
